Organism: Xenopus tropicalis
Source: Gene Ontology annotations
Aspect: molecular function
Evidence codes: IBA biological aspect of ancestor

Genes annotated directly (1):
- gjd3 (gap junction protein delta 3): enables, IBA

GO term: gap junction channel activity involved in AV node cell-bundle of His cell electrical coupling
A wide pore channel activity that enables a direct cytoplasmic connection from an AV node cell to a bundle of His cell. The gap junction passes electrical signals between the cells contributing to cardiac conduction.
Identifier: GO:0086077
Synonyms: gap junction channel activity involved in atrioventricular node cell-bundle of His cell electrical coupling
Parent terms: is a gap junction channel activity involved in cardiac conduction electrical coupling
